Organism: Mus musculus
Source: Gene Ontology annotations
Aspect: biological process
Evidence codes: ISO sequence orthology

Genes annotated directly (1):
- Fxyd2 (FXYD domain-containing ion transport regulator 2): involved in, ISO

GO term: negative regulation of P-type sodium:potassium-exchanging transporter activity
Any process that stops, prevents or reduces the frequency, rate or extent of sodium:potassium-exchanging ATPase activity.
Identifier: GO:1903407
Synonyms: down regulation of (Na+ + K+)-activated ATPase activity; down regulation of (Na+ + K+)-ATPase activity; down regulation of ATP phosphohydrolase (Na+/K+-exchanging); down regulation of Na(+)/K(+)-ATPase activity; down regulation of Na(+)/K(+)-exchanging ATPase activity; down regulation of Na+,K+-ATPase activity
Parent terms: is a negative regulation of ATP-dependent activity; is a negative regulation of potassium ion transmembrane transporter activity; is a regulation of P-type sodium:potassium-exchanging transporter activity
